PMC10209342-mmc9.xlsx-Overlap diGly Down Sh1 2-Overlapping Hits SILAC Sh1 And LFQ Sh2 Proteins Decreased In Ubiquitination Used For Venn Diagrams
Homo sapiens, Enrichr library Rummagene signatures

Study: PMC10209342
Set type: gene sets mined from supplementary tables of open-access papers
Resource: https://rummagene.com/

Labelled down (51):
ACO1 ACTN4 ADRM1 ARHGAP1 ASCC2 BAG2 BIRC2 BSG CISD1 CISD2 CUL7 DIABLO DNMT1 DYNC1H1 EIF3A EIF3C EIF3CL EPHA2 HIP1 HNRNPU HSPD1 IDE KLHL9 MYH9 MYO1E
NAA50 NIPAL1 PCM1 PLEC PLIN2 POR PSMD13 PSMD6 RAB1B RAB1C RDH11 RPL14 RPS10 RPS20 RPS21 SLC12A7 SLC6A6 SNRNP200 SOAT1 SPTAN1 TAX1BP1 TEX10 TXN UBE2D3 UBXN4
UBXN7
